MutSalpha complex binding
Mus musculus, Gene Ontology annotations

Binding to a MutSalpha mismatch repair complex.

Identifier: GO:0032407
Parent terms: is a mismatch repair complex binding
Aspect: molecular function
Evidence codes: IEA electronic annotation; ISO sequence orthology

Genes annotated directly (7):
- Atr (ataxia telangiectasia and Rad3 related): enables, ISO
- Mcm8 (minichromosome maintenance 8 homologous recombination repair factor): enables, IEA; ISO
- Mcm9 (minichromosome maintenance 9 homologous recombination repair factor): enables, IEA; ISO
- Mlh1 (mutL homolog 1): contributes to, IEA; ISO
- Mutyh (mutY DNA glycosylase): enables, IEA; ISO
- Pms2 (PMS1 homolog2, mismatch repair system component): contributes to, IEA; ISO
- Trex1 (three prime repair exonuclease 1): enables, IEA; ISO PMID:16713580
